Organism: Homo sapiens
Source: Probes & Drugs

Targets (18):
- PRKCD (protein kinase C delta): biochemical pActivity 5.2
- JAK3 (Janus kinase 3): biochemical pActivity 8.38
- JAK2 (Janus kinase 2): biochemical pActivity 7.88
- CDK8 (cyclin dependent kinase 8): biochemical pActivity 5.8
- CAMK2D (calcium/calmodulin dependent protein kinase II delta): biochemical pActivity 5.9
- ROCK2 (Rho associated coiled-coil containing protein kinase 2): biochemical pActivity 6.4
- SLK (STE20 like kinase): biochemical pActivity 5.3
- PKN2 (protein kinase N2): biochemical pActivity 6.6
- PRKCG (protein kinase C gamma): biochemical pActivity 5.4
- MARK3 (microtubule affinity regulating kinase 3): biochemical pActivity 6.2
- TBK1 (TANK binding kinase 1): biochemical pActivity 5.24
- TYK2 (tyrosine kinase 2): biochemical pActivity 7.3
- SIK2 (salt inducible kinase 2): biochemical pActivity 5.9
- JAK1 (Janus kinase 1): biochemical pActivity 7.52
- LRRK2 (leucine rich repeat kinase 2): biochemical pActivity 6.7
- ROCK1 (Rho associated coiled-coil containing protein kinase 1): biochemical pActivity 6.6
- MARK4 (microtubule affinity regulating kinase 4): biochemical pActivity 6.2
- MARK2 (microtubule affinity regulating kinase 2): biochemical pActivity 6.2

Compound: tofacitinib
